Organism: Danio rerio
Source: Gene Ontology annotations
Aspect: biological process
Evidence codes: IBA biological aspect of ancestor; IEA electronic annotation; ISS sequence or structural similarity

Genes annotated directly (5):
- dnase1l1 (deoxyribonuclease 1 like 1): involved in, IEA; IBA
- dnase1l4.1 (deoxyribonuclease 1 like 4, tandem duplicate 1): involved in, IEA
- mus81 (MUS81 structure-specific endonuclease subunit): involved in, IEA
- nme5 (NME/NM23 family member 5): involved in, ISS
- rexo4 (RNA exonuclease 4): involved in, IBA

Further genes annotated to more specific terms (1):
dicer1

GO term: DNA catabolic process
The cellular DNA metabolic process resulting in the breakdown of DNA, deoxyribonucleic acid, one of the two main types of nucleic acid, consisting of a long unbranched macromolecule formed from one or two strands of linked deoxyribonucleotides, the 3'-phosphate group of each constituent deoxyribonucleotide being joined in 3',5'-phosphodiester linkage to the 5'-hydroxyl group of the deoxyribose moiety of the next one.
Identifier: GO:0006308
Synonyms: DNA breakdown; DNA catabolism; DNA degradation
Parent terms: is a DNA metabolic process; is a nucleic acid catabolic process
Child terms with annotated genes: apoptotic DNA fragmentation (1)
